GO term: GTP cyclohydrolase binding
Species: Rattus norvegicus
Database: Gene Ontology annotations
Description: Binding to a GTP cyclohydrolase.
Identifier: GO:0044549
Parent terms: is a enzyme binding
Aspect: molecular function
Evidence codes: IDA direct assay; IPI physical interaction

Genes annotated directly (1):
- Gchfr (GTP cyclohydrolase I feedback regulator): enables, IPI with Gch1 PMID:15448133; IDA PMID:8702680; IPI with Gch1 PMID:9685352
